# ribophagy

Organism: Aspergillus nidulans FGSC A4
Source: Gene Ontology annotations
Aspect: biological process
Evidence codes: IBA biological aspect of ancestor; IEA electronic annotation

The selective degradation of mature ribosomes by macroautophagy.

Genes annotated directly (3):
- vac8 (protein anchor VAC8): involved in, IEA
- hulA: involved in, IEA
- atg11 (autophagy protein ATG11): involved in, IBA

Identifier: GO:0034517
Parent terms: is a macroautophagy
